Gene list: GOMF_CYCLASE_ACTIVATOR_ACTIVITY
Species: Mus musculus
Database: MSigDB 2026.2.Mm, GO molecular function
Description: cyclase activator activity
Exact source: GO:0010853

Members (12):
- Calm1 (calmodulin 1)
- Calm2 (calmodulin 2)
- Calm3 (calmodulin 3)
- Gnas (GNAS complex locus)
- Guca1a (guanylate cyclase activator 1a (retina))
- Guca1b (guanylate cyclase activator 1B)
- Guca2a (guanylate cyclase activator 2a (guanylin))
- Guca2b (guanylate cyclase activator 2b)
- Ncs1 (neuronal calcium sensor 1)
- Nppa (natriuretic peptide type A)
- Nppc (natriuretic peptide type C)
- Raf1 (Raf1 proto-oncogene, serine/threonine kinase)
